# Proliferative Vitreoretinopathy

Organism: Homo sapiens
Source: Harmonizome dataset DisGeNET Gene-Disease Associations
Set type: disease
Association: gene-disease associations curated from genetic association studies
Measurement: genetic association by data aggregation from genome-wide association and other genetic association studies

Genes (135):
ABCA4 ABCB1 ACE ADM AMD1 ANGPT2 APC APOA1 BAX BCL2 BMP4 BMP7 CAPN5 CASP3 CAV1 CCL19 CCL2 CCL27 CCN2 CCND1 CD226 CD44 CDK2 CDKN1A CRX
CSF2 CTSS CXCL1 CXCL12 CXCL8 CXCR2 DCN DMBX1 EDA EDN1 EDNRB EGF EGFR EMP2 EPRS1 ETS1 F10 F2 F2R FBL FGF2 FGFR1 FMOD FN1 FOS
GAL GFAP GP1BA GREM1 GSK3B HBEGF HGF HPGDS HPRT1 HSPA4 IFNB1 IFNG IGFBP6 IL10 IL13 IL1B IL2 IL6 IL6ST ILK ITGA5 KDR KNG1 LGALS1 LGALS3
LOX LRP1 LRP5 LRPPRC LTA MAP1B MDM2 MECP2 MMP2 MTOR NFKB1 NR1I2 NRAS OTX1 OTX2 PCNA PDGFRB PGF PIK3CA PIK3CB PIK3CD PIK3CG PLA2G6 PLAT PLG
POSTN PRKCA PTN PTX3 PVR RBP4 REN ROBO1 RPE RPS6 SERPINE1 SLC12A9 SLC52A2 SMAD7 SMN1 SMN2 STAT3 TAC1 TCHP TGFB1 TGFB2 TGM2 TIMP1 TIMP3 TNF
TNFRSF1B TNFRSF25 TNFSF10 TP53 TP53BP2 TTC36 TYR TYRP1 VEGFA YAP1

Link: https://www.disgenet.org/browser/0/1/0/C0242852
